Organism: Candida tropicalis MYA-3404
Source: Gene Ontology annotations
Aspect: biological process
Evidence codes: IEA electronic annotation

Genes annotated directly (1):
- KAR3 (Kar3p): acts upstream of or within, IEA

GO term: nuclear membrane fusion involved in karyogamy
The joining of 2 or more lipid bilayer membranes that surround the nucleus during the creation of a single nucleus from multiple nuclei.
Identifier: GO:0048288
Parent terms: is a nuclear membrane fusion; part of karyogamy
